reconstitution
Homo sapiens, Harmonizome dataset Phosphosite Textmining Biological Term Annotations

Set type: biological term
Association: protein-biological term associations by occurrence of biological term in abstracts of publications describing phosphosite on protein
Measurement: association by text-mining

Genes (84):
- MAPK3 (mitogen-activated protein kinase 3)
- STAT5B (signal transducer and activator of transcription 5B)
- IKBKB (inhibitor of nuclear factor kappa B kinase subunit beta)
- STAT6 (signal transducer and activator of transcription 6)
- SHC1 (SHC adaptor protein 1)
- CORO1B (coronin 1B)
- AKT1 (AKT serine/threonine kinase 1)
- RPS6KA3 (ribosomal protein S6 kinase A3)
- BTK (Bruton tyrosine kinase)
- MAPK1 (mitogen-activated protein kinase 1)
- SIK1 (salt inducible kinase 1)
- RELA (RELA proto-oncogene, NF-kB subunit)
- MAP2K1 (mitogen-activated protein kinase kinase 1)
- CTNND1 (catenin delta 1)
- PLSCR1 (phospholipid scramblase 1)
- CD79A (CD79a molecule)
- PLCG1 (phospholipase C gamma 1)
- PECAM1 (platelet and endothelial cell adhesion molecule 1)
- IRS1 (insulin receptor substrate 1)
- NFKBIA (NFKB inhibitor alpha)
- DAB1 (DAB adaptor protein 1)
- STAT5A (signal transducer and activator of transcription 5A)
- PDE6G (phosphodiesterase 6G)
- ATM (ATM serine/threonine kinase)
- VAV1 (vav guanine nucleotide exchange factor 1)
- APC (APC regulator of Wnt signaling pathway)
- ULK1 (unc-51 like autophagy activating kinase 1)
- EIF4EBP1 (eukaryotic translation initiation factor 4E binding protein 1)
- STAT1 (signal transducer and activator of transcription 1)
- CDK1 (cyclin dependent kinase 1)
- CCND1 (cyclin D1)
- MPL (MPL proto-oncogene, thrombopoietin receptor)
- PRLR (prolactin receptor)
- MYD88 (MYD88 innate immune signal transduction adaptor)
- H3C1 (H3 clustered histone 1)
- MCL1 (MCL1 apoptosis regulator, BCL2 family member)
- CAMKK2 (calcium/calmodulin dependent protein kinase kinase 2)
- ACACA (acetyl-CoA carboxylase alpha)
- PDPK1 (3-phosphoinositide dependent protein kinase 1)
- ATF1 (activating transcription factor 1)
- WAS (WASP actin nucleation promoting factor)
- SMAD3 (SMAD family member 3)
- EIF4G1 (eukaryotic translation initiation factor 4 gamma 1)
- MAP3K8 (mitogen-activated protein kinase kinase kinase 8)
- RPA2 (replication protein A2)
- CDKN1B (cyclin dependent kinase inhibitor 1B)
- CHEK2 (checkpoint kinase 2)
- LAT (linker for activation of T cells)
- STAT3 (signal transducer and activator of transcription 3)
- EPOR (erythropoietin receptor)
- CHUK (component of inhibitor of nuclear factor kappa B kinase complex)
- BAD (BCL2 associated agonist of cell death)
- CREM (cAMP responsive element modulator)
- RPS6 (ribosomal protein S6)
- LCK (LCK proto-oncogene, Src family tyrosine kinase)
- TNNI3 (troponin I3, cardiac type)
- RHO (rhodopsin)
- CORO1A (coronin 1A)
- CARD11 (caspase recruitment domain family member 11)
- TBC1D1 (TBC1 domain family member 1)
- MDM2 (MDM2 proto-oncogene)
- PDE6H (phosphodiesterase 6H)
- CSF1R (colony stimulating factor 1 receptor)
- FLCN (folliculin)
- LCP2 (lymphocyte cytosolic protein 2)
- EGFR (epidermal growth factor receptor)
- SRC (SRC proto-oncogene, non-receptor tyrosine kinase)
- MAP3K7 (mitogen-activated protein kinase kinase kinase 7)
- FXYD1 (FXYD domain containing ion transport regulator 1)
- PTK2 (protein tyrosine kinase 2)
- CREB1 (cAMP responsive element binding protein 1)
- VASP (vasodilator stimulated phosphoprotein)
- CXCR4 (C-X-C motif chemokine receptor 4)
- CD3E (CD3 epsilon subunit of T-cell receptor complex)
- TP53 (tumor protein p53)
- GHR (growth hormone receptor)
- KMT2A (lysine methyltransferase 2A)
- KIF2C (kinesin family member 2C)
- OPRD1 (opioid receptor delta 1)
- ADRB2 (adrenoceptor beta 2)
- SIK2 (salt inducible kinase 2)
- NDC80 (NDC80 kinetochore complex component)
- CHEK1 (checkpoint kinase 1)
- CD247 (CD247 molecule)
